Organism: Homo sapiens
Source: DoRothEA, low-confidence levels D and E
Confidence scale: A (highest, curated) to E (lowest, predicted from motifs or co-expression)

Confidence D, negative mode of regulation (1):
- GNRH1 (gonadotropin releasing hormone 1)

Confidence D, positive mode of regulation (10):
ABCB1, FGF16, FSHB, LEF1, LHX6, PLOD1, PRL, SLC13A3, WNT2, WNT5A

Transcription factor: PITX2 (paired like homeodomain 2)
